Organism: Macaca mulatta
Source: Gene Ontology annotations
Aspect: biological process
Evidence codes: IEA electronic annotation

Genes annotated directly (2):
- BMP6 (bone morphogenetic protein 6): involved in, IEA
- VEGFA (vascular endothelial growth factor A): involved in, IEA

GO term: negative regulation of adherens junction organization
Any process that stops, prevents or reduces the frequency, rate or extent of adherens junction organization.
Identifier: GO:1903392
Synonyms: down regulation of adherens junction assembly and maintenance; down regulation of adherens junction organisation; down regulation of adherens junction organization; down-regulation of adherens junction assembly and maintenance; down-regulation of adherens junction organisation; down-regulation of adherens junction organization
Parent terms: is a negative regulation of cellular component organization; is a regulation of adherens junction organization
Regulates: negatively regulates adherens junction organization
